# oleate transmembrane transporter activity (GO:1901480)

Organism: Homo sapiens
Source: miEAA, GO Annotations indirect mature

microRNAs (65):
hsa-miR-106a-5p hsa-miR-106b-5p hsa-miR-1234-3p hsa-miR-125a-3p hsa-miR-150-5p hsa-miR-155-5p hsa-miR-17-5p hsa-miR-186-3p hsa-miR-18a-3p hsa-miR-1913 hsa-miR-20a-5p hsa-miR-20b-5p hsa-miR-26b-5p hsa-miR-302a-3p hsa-miR-302b-3p hsa-miR-302c-3p hsa-miR-302d-3p hsa-miR-302e hsa-miR-3116 hsa-miR-3187-3p hsa-miR-3190-5p hsa-miR-324-3p hsa-miR-335-5p hsa-miR-372-3p hsa-miR-373-3p
hsa-miR-3934-5p hsa-miR-4252 hsa-miR-4438 hsa-miR-448 hsa-miR-4495 hsa-miR-449b-3p hsa-miR-4529-5p hsa-miR-455-5p hsa-miR-4691-3p hsa-miR-4707-3p hsa-miR-4731-5p hsa-miR-4793-3p hsa-miR-508-5p hsa-miR-5089-5p hsa-miR-512-3p hsa-miR-5186 hsa-miR-519d-3p hsa-miR-520a-3p hsa-miR-520b-3p hsa-miR-520c-3p hsa-miR-520d-3p hsa-miR-520e-3p hsa-miR-520g-3p hsa-miR-520h hsa-miR-526b-3p
hsa-miR-5589-5p hsa-miR-619-5p hsa-miR-6506-5p hsa-miR-6516-3p hsa-miR-661 hsa-miR-6778-3p hsa-miR-6807-5p hsa-miR-6872-3p hsa-miR-7107-5p hsa-miR-7151-3p hsa-miR-764 hsa-miR-7703 hsa-miR-8064 hsa-miR-8485 hsa-miR-93-5p
